Pathway: Fructosuria
Species: Homo sapiens
Database: PathWhiz, Enrichment Map gene sets
Identifier: PW121881

Genes (6):
ALDOB, ALDOC, FBP2, HK1, PFKM, TPI1
